Organism: Homo sapiens
Source: Orphanet rare diseases and associated genes

Associated genes (6):
- EXOSC3 (exosome component 3): disease-causing germline mutation(s), PMID:22544365 PMID:25144110
- EXOSC9 (exosome component 9): disease-causing germline mutation(s), PMID:29727687
- AGTPBP1 (ATP/GTP binding carboxypeptidase 1): disease-causing germline mutation(s), PMID:30976113
- SLC25A46 (solute carrier family 25 member 46): disease-causing germline mutation(s) (loss of function), PMID:28637197
- EXOSC8 (exosome component 8): disease-causing germline mutation(s), PMID:24989451
- VRK1 (VRK serine/threonine kinase 1): disease-causing germline mutation(s), PMID:19646678

Disease: Pontocerebellar hypoplasia type 1
A severe, genetic form of pontocerebellar hypoplasia (PCH) characterized by spinal cord anterior horn cell degeneration in addition to pontocerebellar hypoplasia. Clinically, patients manifest with a severe global development deficit that is evident early on from difficulties in feeding and swallowing
Identifier: ORPHA:2254
Parent terms: is a Pontocerebellar hypoplasia; is a Spinal muscular atrophy associated with central nervous system anomaly
